Organism: Caenorhabditis elegans
Source: Gene Ontology annotations
Aspect: biological process
Evidence codes: IBA biological aspect of ancestor; IDA direct assay

Genes annotated directly (5):
- him-1 (Structural maintenance of chromosomes protein 1): involved in, IDA PMID:12827206
- scc-1: involved in, IDA PMID:12827206
- scc-2 (Nipped-B-like protein scc-2): involved in, IBA
- scc-3 (Cohesin subunit scc-3): involved in, IDA PMID:12827206
- smc-3 (Structural maintenance of chromosomes protein 3): involved in, IDA PMID:12827206

Complexes and other annotated entities (1):
- Nuclear mitotic cohesin complex: involved in, IDA PMID:12827206

GO term: establishment of mitotic sister chromatid cohesion
The process in which the sister chromatids of a replicated chromosome become joined along the entire length of the chromosome during S phase during a mitotic cell cycle.
Identifier: GO:0034087
Parent terms: is a establishment of sister chromatid cohesion; is a mitotic cell cycle process; part of mitotic sister chromatid cohesion
